Relations of Homo sapiens VANGL1 in curated interaction databases, through Pathway Commons

VANGL1 interacts with ABT1 (BioGRID) [PMID 33961781]; AFDN (BioGRID) [PMID 34079125]; ANKRD36B (BioGRID) [PMID 33961781]; ANLN (BioGRID) [PMID 31586073]; APEX1 (BioGRID) [PMID 28986522]; ARF4 (BioGRID) [PMID 35844135]; ARF6 (BioGRID) [PMID 34079125]; ARGLU1 (BioGRID) [PMID 33961781]; ARL4C (BioGRID) [PMID 35844135]; ATG16L1 (BioGRID) [PMID 37689310]; ATP2A1 (BioGRID) [PMID 34079125]; B3GAT1 (BioGRID) [PMID 34079125]; BCAP31 (BioGRID) [PMID 34079125]; BET1 (IntAct/BioGRID) [PMID 29568061]; BRAF (BioGRID) [PMID 27034005]; BRD2 (BioGRID) [PMID 31753913]; BRD3 (BioGRID) [PMID 31753913]; C11orf52 (BioGRID) [PMID 34079125]; C1orf35 (BioGRID) [PMID 33961781]; C3orf52 (BioGRID) [PMID 33961781]; CA9 (BioGRID) [PMID 28692057]; CAMKV (BioGRID) [PMID 33961781]; CAV1 (BioGRID) [PMID 34079125]; CCAT1 (BioGRID) [PMID 34431227]; CCDC8 (BioGRID) [PMID 24711643].
VANGL1 interacts with CD3E (BioGRID) [PMID 33961781]; CD44 (IntAct/BioGRID) [PMID 28514442, 33961781]; CD6 (BioGRID) [PMID 33961781]; CD82 (IntAct/HPRD) [PMID 15205336]; CD83 (IntAct/BioGRID) [PMID 28514442, 33961781]; CDC42 (BioGRID) [PMID 31871319]; CFTR (IntAct) [PMID 36012204]; CKAP4 (BioGRID) [PMID 34079125]; COX8A (BioGRID) [PMID 34079125]; CREB3 (IntAct) [PMID 25910212]; CXADR (BioGRID) [PMID 34079125]; CYBC1 (BioGRID) [PMID 33961781]; DERL1 (BioGRID) [PMID 34079125]; DIRAS3 (BioGRID) [PMID 34079125]; DLG1 (IntAct) [PMID 29144123, 30126976]; DNAJC1 (BioGRID) [PMID 33957083]; DNAJC16 (BioGRID) [PMID 33957083]; DNAJC25 (BioGRID) [PMID 33957083]; DNAJC5 (BioGRID) [PMID 33957083]; DNAJC5B (BioGRID) [PMID 33957083]; DPP4 (BioGRID) [PMID 34709727]; DVL1 (HPRD) [PMID 15456783]; DVL2 (BioGRID/HPRD) [PMID 15456783, 31340145, 33961781, 36398662]; DVL3 (IntAct/BioGRID/HPRD) [PMID 15456783, 28514442, 33961781]; DYRK2 (IntAct) [PMID 32707033].
VANGL1 interacts with EBAG9 (BioGRID) [PMID 34079125]; EGFR (IntAct/BioGRID) [PMID 35384245]; EIF3L (BioGRID) [PMID 33961781]; ELOVL5 (BioGRID) [PMID 34079125]; EMD (BioGRID) [PMID 33961781, 34079125]; EMP3 (BioGRID) [PMID 33961781]; EPB41L1 (BioGRID) [PMID 33961781]; EPB41L3 (IntAct/BioGRID) [PMID 24366813, 33961781]; EPB41L4A (BioGRID) [PMID 34079125]; EPB41L5 (IntAct/BioGRID) [PMID 28514442, 33961781]; EPHA2 (IntAct/BioGRID) [PMID 35384245]; EPHA3 (IntAct/BioGRID) [PMID 35384245]; EPHA4 (IntAct/BioGRID) [PMID 35384245]; EPHA5 (IntAct/BioGRID) [PMID 35384245]; ERBB4 (BioGRID) [PMID 27648936]; ERGIC1 (BioGRID) [PMID 34079125]; ERMAP (BioGRID) [PMID 33961781]; ESR1 (IntAct/BioGRID) [PMID 31527615]; ESR2 (BioGRID) [PMID 29509190]; EVC2 (IntAct/BioGRID) [PMID 26638075]; EZR (BioGRID) [PMID 34079125]; FBXL19 (BioGRID) [PMID 33961781]; FBXW11 (BioGRID) [PMID 25332235]; FGF8 (IntAct/BioGRID) [PMID 28514442, 33961781]; FGFBP1 (BioGRID) [PMID 33961781].
VANGL1 interacts with FGFR1 (IntAct/BioGRID) [PMID 35384245]; FGFR2 (IntAct/BioGRID) [PMID 35384245]; FGFR4 (IntAct/BioGRID) [PMID 35384245]; FHIP2A (IntAct) [PMID 34882091]; FKBP8 (BioGRID) [PMID 32877691]; FLOT1 (BioGRID) [PMID 34079125]; FMR1 (IntAct/BioGRID) [PMID 26949739]; GJA1 (BioGRID) [PMID 34079125]; GJD3 (BioGRID) [PMID 34079125]; GMFG (IntAct/BioGRID) [PMID 21988832]; GPR156 (IntAct/BioGRID) [PMID 28514442, 33961781]; HADHA (BioGRID) [PMID 33961781]; HDGFL2 (BioGRID) [PMID 33961781]; HRAS (IntAct/BioGRID) [PMID 30194290, 30639242]; HSD17B11 (BioGRID) [PMID 34079125]; HSD3B7 (BioGRID) [PMID 34079125]; HSPA12A (BioGRID) [PMID 33957083]; HSPA12B (BioGRID) [PMID 33957083]; IL7R (BioGRID) [PMID 33961781]; INAVA (BioGRID) [PMID 33961781]; INO80E (BioGRID) [PMID 33961781]; JPH4 (IntAct/BioGRID) [PMID 28514442, 33961781]; KBTBD7 (BioGRID) [PMID 20562859, 33990333]; KCNE3 (BioGRID) [PMID 33961781]; KCNK3 (IntAct) [PMID 36012204].
VANGL1 interacts with KIAA1549 (BioGRID) [PMID 27034005]; KIR2DL1 (BioGRID) [PMID 33961781]; KIR2DL2 (BioGRID) [PMID 33961781]; KRAS (IntAct/BioGRID) [PMID 30194290, 30639242, 34079125]; LAMP1 (IntAct/BioGRID) [PMID 29568061, 34079125]; LAMP2 (BioGRID) [PMID 34079125]; LAMP3 (BioGRID) [PMID 34079125]; LAMTOR1 (BioGRID) [PMID 34079125]; LCK (BioGRID) [PMID 34079125]; LGALS1 (BioGRID) [PMID 33961781]; LGALS8 (BioGRID) [PMID 33961781]; LINC00839 (BioGRID) [PMID 30631154]; LMAN1 (BioGRID) [PMID 34079125]; LNPK (BioGRID) [PMID 34079125]; LRRC59 (BioGRID) [PMID 34079125]; LUC7L (BioGRID) [PMID 26186194]; LYN (BioGRID) [PMID 34079125]; MANSC1 (IntAct/BioGRID) [PMID 28514442, 33961781]; MARCKS (BioGRID) [PMID 34079125]; MAST1 (IntAct/BioGRID) [PMID 32707033]; MOB2 (BioGRID) [PMID 37536630]; MOB3C (BioGRID) [PMID 37536630]; MYO6 (IntAct/BioGRID) [PMID 29467281]; NAF1 (IntAct/BioGRID) [PMID 26496610]; NBR1 (BioGRID) [PMID 33545068].
VANGL1 interacts with NFKBIL1 (BioGRID) [PMID 33961781]; NRAS (IntAct/BioGRID) [PMID 30194290, 30639242]; NT5C3A (IntAct/BioGRID) [PMID 21988832]; NTRK1 (IntAct/BioGRID) [PMID 35384245]; NTRK2 (IntAct/BioGRID) [PMID 35384245]; NTRK3 (IntAct/BioGRID) [PMID 35384245]; NUAK2 (IntAct/BioGRID) [PMID 32707033]; NXF2 (IntAct/BioGRID) [PMID 28514442, 33961781]; NXF2B (IntAct/BioGRID) [PMID 28514442, 33961781]; OCLN (BioGRID) [PMID 34079125]; OTULIN (BioGRID) [PMID 37589075]; OTULINL (BioGRID) [PMID 31056421]; PANX1 (BioGRID) [PMID 34079125]; PARD3 (BioGRID) [PMID 34079125]; PHLPP1 (BioGRID) [PMID 33397691]; PKHD1 (BioGRID) [PMID 34079125]; PLCD3 (BioGRID) [PMID 33961781]; PNN (IntAct/BioGRID) [PMID 28514442, 33961781]; PRG2 (BioGRID) [PMID 33961781]; PRICKLE3 (IntAct/BioGRID) [PMID 28514442, 33961781]; PRKACA (BioGRID) [PMID 33957083]; PTPN1 (BioGRID) [PMID 32877691]; PTPN3 (IntAct/BioGRID) [PMID 27432908, 27880917, 28330616, 28675297]; PXMP2 (BioGRID) [PMID 34079125]; RAB11A (BioGRID) [PMID 34079125].
VANGL1 interacts with RAB2A (BioGRID) [PMID 34079125]; RAB35 (BioGRID) [PMID 34079125]; RAB3B (BioGRID) [PMID 34079125]; RAB4A (BioGRID) [PMID 34079125]; RAB5A (BioGRID) [PMID 34079125]; RAB5C (BioGRID) [PMID 34079125]; RAB7A (BioGRID) [PMID 34432599]; RAB9A (BioGRID) [PMID 34079125]; RAC1 (BioGRID) [PMID 31871319]; RAC2 (BioGRID) [PMID 31871319]; RAC3 (BioGRID) [PMID 31871319]; RAPGEF5 (IntAct/BioGRID) [PMID 21988832]; RASSF10 (IntAct/BioGRID) [PMID 24366813]; RASSF9 (IntAct/BioGRID) [PMID 24366813]; RHBDD1 (BioGRID) [PMID 31177093]; RHBDF2 (BioGRID) [PMID 31177093]; RHOA (BioGRID) [PMID 31871319]; RHOB (BioGRID) [PMID 31871319, 34079125]; RHOC (BioGRID) [PMID 31871319]; RHOD (BioGRID) [PMID 31871319]; RHOF (BioGRID) [PMID 31871319]; RHOG (BioGRID) [PMID 31871319]; RHOH (BioGRID) [PMID 31871319]; RHOJ (BioGRID) [PMID 31871319]; RHOQ (BioGRID) [PMID 31871319].
VANGL1 interacts with RHOU (BioGRID) [PMID 31871319]; RHOV (BioGRID) [PMID 31871319]; RMDN3 (BioGRID) [PMID 32877691]; RND1 (BioGRID) [PMID 31871319]; RND2 (BioGRID) [PMID 31871319]; RND3 (BioGRID) [PMID 31871319]; RNF41 (BioGRID) [PMID 27648936, 28481871]; RNF43 (BioGRID) [PMID 34702444]; RNPS1 (BioGRID) [PMID 33961781]; ROR1 (IntAct/BioGRID) [PMID 35384245]; ROR2 (IntAct/BioGRID) [PMID 35384245]; RP9 (BioGRID) [PMID 33961781]; RPL22 (BioGRID) [PMID 33961781]; RPN1 (BioGRID) [PMID 34079125]; RPN2 (BioGRID) [PMID 34079125]; RPS24 (BioGRID) [PMID 33961781]; RPS6KA2 (BioGRID) [PMID 31678930]; RYK (IntAct/BioGRID) [PMID 35384245]; SAP18 (BioGRID) [PMID 33961781]; SDC1 (IntAct/BioGRID) [PMID 28514442, 33961781]; SDC2 (IntAct/BioGRID) [PMID 28514442, 33961781]; SDC4 (BioGRID) [PMID 33961781]; SEC61B (BioGRID) [PMID 32788342, 34079125]; SEC62 (BioGRID) [PMID 34079125]; SEC63 (BioGRID) [PMID 33957083].
VANGL1 interacts with SIDT2 (BioGRID) [PMID 33961781]; SLC25A46 (BioGRID) [PMID 32877691]; SMYD3 (IntAct/BioGRID) [PMID 21988832]; SNX27 (BioGRID) [PMID 34315543]; SPRY2 (BioGRID) [PMID 26186194]; SRPK1 (IntAct/BioGRID) [PMID 23602568]; SSR1 (BioGRID) [PMID 34079125]; ST7 (BioGRID) [PMID 29395067]; STIM1 (BioGRID) [PMID 34079125]; STX4 (BioGRID) [PMID 34079125]; STX6 (BioGRID) [PMID 34079125]; STX7 (BioGRID) [PMID 34079125]; STYK1 (IntAct/BioGRID) [PMID 35384245]; SYNJ2BP (BioGRID) [PMID 33961781]; SYT12 (BioGRID) [PMID 33961781]; TCTN3 (IntAct/BioGRID) [PMID 26638075]; TGOLN2 (IntAct/BioGRID) [PMID 29568061]; THAP2 (IntAct/BioGRID) [PMID 21988832]; TMEM17 (IntAct/BioGRID) [PMID 26638075]; TMEM216 (IntAct/BioGRID) [PMID 26638075]; TMPO (BioGRID) [PMID 34079125]; TMT1A (BioGRID) [PMID 34079125]; TNFRSF1A (IntAct/BioGRID) [PMID 28514442, 33961781]; TNFRSF1B (BioGRID) [PMID 33961781]; TRIM25 (BioGRID) [PMID 29117863].
VANGL1 interacts with TYROBP (BioGRID) [PMID 33961781]; U2AF2 (BioGRID) [PMID 33961781]; VANGL2 (BioGRID) [PMID 26754771, 33990333]; VCP (BioGRID) [PMID 33990333]; VIRMA (BioGRID) [PMID 29507755]; ZC3H18 (IntAct/BioGRID) [PMID 28514442, 33961781]; ZCCHC10 (BioGRID) [PMID 33961781]; ZFPL1 (BioGRID) [PMID 34079125]; ZNF385C (BioGRID) [PMID 33961781]; ZRANB2 (BioGRID) [PMID 26186194, 33961781].
VANGL1 is in a complex with NOS1AP (CORUM) [PMID 22179838]; SCRIB (CORUM) [PMID 22179838].